Organism: Canis lupus familiaris
Source: Gene Ontology annotations
Aspect: biological process
Evidence codes: IEA electronic annotation

Genes annotated directly (1):
- ERN1 (endoplasmic reticulum to nucleus signaling 1): involved in, IEA

Further genes annotated to more specific terms (5):
P4HB, SLC30A8, YIPF5, CTSD, PCSK1

GO term: insulin metabolic process
The chemical reactions and pathways involving insulin.
Identifier: GO:1901142
Synonyms: insulin metabolism
Parent terms: is a protein metabolic process
Child terms with annotated genes: insulin processing (4); insulin catabolic process (1)
